mmu-miR-496
Mus musculus, Enrichr library TargetScan microRNA 2017

Set type: predicted targets of a microRNA
Resource: http://www.targetscan.org/

Genes (1356):
2900026A02Rik, A1cf, Aak1, Dcc, Abcc9, Abce1, Abtb3, Acap2, Acer3, Acsl3, Acsl6, Actr2, Acvr1c, Acvrl1, Adam10, Adam22, Adamts6, Adamts9, Adamtsl3, Adcy1, Adcy2, Add3, Adgrd1, Adgre5, Aebp2,
Aff1, Aff2, Aga, Ago1, Ago4, Agpat5, Ahi1, Aicda, Aim2, Akap5, Alb, Aldh1a1, Aldh7a1, Alkbh8, Ampd3, Amz1, Anapc13, Angel1, Ankef1, Ankfy1, Ankhd1, Ankib1, Ankrd12, Ankrd22, Ankrd29,
Ankrd55, Ano6, Aoc2, Ap1g1, Apc, Aplf, Apold1, Arb2a, Arf4, Arf6, Arfgef1, Arhgap12, Arhgap18, Arhgap24, Arhgap32, Arhgef3, Arhgef6, Arid3b, Arl1, Arl5a, Arl8a, Arl8b, Arpc1b, Arpp19, Arsb,
Arx, Asap1, Asb5, Ascc3, Asf1b, Asph, Atad1, Atad2, Atad2b, Atat1, Atf3, Atg10, Atg2b, Atg4a, Atmin, Atoh8, Atp11c, Atp1b1, Atp2a2, Atp5mc3, Atp5mk, Atp6v0a1, Atp6v1a, Atp6v1g1, Atp8a1,
Atp8b4, Atrx, Atxn1, Atxn1l, Atxn7l3b, Axl, B3gnt5, Bace1, Bach1, Bcan, Bcl10, Bcl2, Bcl2l11, Bcl3, Bend6, Bltp3a, Bmpr1b, Bmpr2, Bnip3l, Bora, Brcc3, Brip1, Brpf3, Brwd1, Brwd3,
Btbd9, C10ORF105, C10ORF90, C11ORF95, C12ORF54, C12ORF75, C15ORF41, C17ORF64, C18ORF25, C1galt1c1, C1ORF116, C1ORF123, C1ql3, C1qtnf3, C1rl, C21ORF91, C22ORF39, C2cd4a, C2cd4b, C2ORF69, C2ORF88, C3ORF38, C3ORF62, C3ORF70, C5ORF51,
C9ORF152, C9ORF170, C9ORF40, Ca1, Ca12, Ca13, Ca2, Cacna1c, Cacnb4, Cadm2, Calcrl, Calm1, Calml4, Camk2d, Camkv, Capn9, Caprin1, Cast, Cav1, Cavin1, Cbfa2t2, Cbl, Cbln4, Cbx5, Ccar1,
Ccdc112, Ccdc14, Ccdc170, Ccdc18, Ccdc50, Ccdc71l, Ccdc85a, Ccdc87, Ccdc93, Ccnd2, Ccng2, Ccnl2, Ccnt2, Ccser1, Cd109, Cd164, Cd27, Cd274, Cd34, Cd44, Cd46, Cd53, Cd93, Cd96, Cdc14b,
Cdca7l, Cdh2, Cdk14, Cdk19, Cdk6, Cdyl, Cebpa, Cep20, Cep350, Cep44, Cers6, Cert1, Cfap44, Cfap97, Cgnl1, Chic1, Chl1, Chmp1b, Chmp5, Chn2, Chrna1, Chst4, Cimap3, Cldn16, Clec12b,
Clip1, Clip3, Clmp, Clspn, CLTCL1, Cmklr1, Cmpk1, Cmtm4, Cnksr3, Cnnm3, Cnot2, Cnot6l, Cntd1, CNTD2, Cntln, Cntnap2, Cog3, Cog5, Cog6, Col15a1, Col3a1, Col6a6, Colgalt1, Copg1, Cox10,
Cpa3, Cpeb3, Cpox, Cpsf7, Crebbp, Crebl2, Crebrf, Crebzf, Csmd3, Csnk1g1, Ctbs, Ctnnb1, Ctnnd2, Ctso, Cxadr, Cxcl10, Cxcl12, Cxcr2, CXORF56, Cyb5rl, Cybrd1, Cyfip2, Ahrr, Cyp1a2, Cyp26b1,
Cyria, D5Ertd579e, D630045J12Rik, Dab2, Dab2ip, Dach1, DAZ1, DAZ2, DAZ3, DAZ4, Dazl, Dcaf10, Dcdc2b, Dclk1, Dcun1d5, Dcx, Ddi1, Dgcr8, Dgkb, Dhrs1, Dhx15, Dhx29, Dido1, Diras2, Disc1,
Dixdc1, Dmrt2, Dmtf1, Dnaja4, Dnajb3, Dnajb7, Dnajc10, Dnajc21, Dnal1, Dnali1, Dnm3, Dok6, Dpp8, Dpyd, Dpysl3, Dram1, Drosha, Dscc1, Dsel, Dsg2, Dst, Dtna, Dusp4, Dusp7, Dusp9,
Eaf1, Ear3, Edem1, Edem3, Edn3, Eeig2, Efcab5, Efr3a, Egf, Ehd3, EIF2S3, Eif3l, Elavl1, Elf5, Elk4, Elmo2, Elovl4, Emb, Endod1, Enpep, Entpd1, Epb41l5, Epdr1, Epha3, Epm2aip1,
Eps8l2, Erbin, Erc1, Erg28, Ermap, Esm1, Esr1, Esyt2, Etnk1, Evi5, Ewsr1, Exoc5, Exosc9, Eya4, Ezh1, F2rl2, F5, Fam110b, Fam120c, Fam124a, Fam124b, Fam168b, Fam174a, Fam177a, Fam219b,
Fam228a, Fam3b, Fancd2os, Farp1, Farp2, Fas, Faxc, Fbrsl1, Fbxl7, Fbxo25, Fbxo3, Fbxo45, Fbxo9, Fcer1a, Fech, Fermt2, Fgd4, Fgf11, Fgf9, Fgfr1op2, Fgr, Fhdc1, Fhip2a, Fhip2b, Fktn,
Flg2, Flrt2, Flvcr2, Fmn1, Fmnl1, Fmnl2, Fmo1, Fn3krp, Fndc3a, Foxa1, Foxf2, Foxn2, Fpgs, Fpgt, Frem2, Fstl5, Fut9, Fzd1, Fzd3, Fzd4, Fzd5, G2e3, G3bp2, Gabpa, GABPAP,
Gabrb3, Gadl1, Galk2, Ganab, Ganc, Gas2, Gata2, Gatc, Gba2, Gcnt2, Gcsam, Gdap1, Gen1, Gfap, Gfer, Gfra1, Gigyf1, Gins4, Git2, Gjc1, Gk, Glb1l2, Glcci1, Gldn, Glipr1,
Gltpd2, Gm13377, Gmds, Gmeb2, Gnal, Gnao1, Gnat1, Gng4, Golga3, Golt1b, Gopc, Gpc6, Gpd1l, Gpr107, Gpr137c, Gpr17, Gpr173, Gpr180, Gpr22, Gpr26, Gpr6, Gprin3, Gramd2a, Grem1, Grem2,
Grik2, Grin2a, Grk4, Gsdmd, Gsk3b, Gtf3c3, Gtpbp10, Gtse1, Gulp1, H2ac8, H6pd, Hal, Hand2, Has2, Havcr1, Hcar1, Hcn2, Hcn3, Hcn4, Hdac4, Hdac8, Heatr1, Heatr5a, Hephl1, Hey2,
Hic1, Hint3, Hipk2, Hipk3, Hivep2, Hmcn1, Hmgcr, Hnmt, Hnrnpa1, Hnrnpr, Cpd, Hook3, Hormad2, Hoxa11, Hps1, Hps6, Hpse, Hs2st1, Hs3st5, Hspa12a, Hspa13, Hspb7, Htr7, Ids, Ifit1bl2,
Ift54, Igf1, Igf2, Igf2bp1, Ikbkb, Il12a, Il13ra1, Il17rd, Il18rap, Il6ra, Impa1, Ino80d, Inpp5d, Insc, Insm2, Ipo5, Ipo9, Iqce, Iqsec1, Irak3, Irf1, Irf2, Irf4, Irs1, Isca2,
Itgam, Itgb8, Itm2a, Itpr1, Ivns1abp, Jade1, Jade3, Jak1, Jchain, Kalrn, Kat14, Kbtbd8, Kcmf1, Kcnh1, Kcnip4, Kcnj10, Kcnj3, Kcnj5, Kcnq4, Kcns1, Kcnt2, Kctd10, Kctd12, Kctd18, Kdm2a,
Kdm7a, Khnyn, KIAA0754, KIAA0825, Kif1b, Kif3a, Kif3b, Kif5c, Kit, Kitl, Kl, Klf12, Klf3, Klf4, Klhl24, Klhl28, Klhl31, Klhl5, Kmt2c, Kras, Krr1, Krtap24-1, Lair1, Lamp2, Laptm4b,
Laptm5, Larp1b, Lasp1, Ldb3, Ldlrad4, Lgals8, Lhfpl3, Limd2, LINC00598, Lmnb2, Lmo7, Lnx1, Lonrf1, Lpp, Lrp6, Lrp8, Lrrc2, Lrrc55, Lrrc8b, Lrrc8c, Lrrfip1, Lrrk2, Lsamp, Luzp2, Lypd6,
Lyrm2, Lysmd3, Lyst, M6pr, Macc1, Macrod2, Maea, Mafk, Magi3, Maip1, Mak16, Mal2, Man1a2, Man1c1, Map1b, Map3k10, Map3k13, Map3k2, Map7d3, Mapk9, Mapre1, Mapre2, Marchf1, Marchf3, Marchf5,
Marchf6, Marchf9, Mark1, Masp1, Mat1a, Mbd1, Mblac2, Mbnl1, Mbnl2, Mbnl3, Mbtps2, Mctp2, Mcts1, Mdga2, Med13, Med23, Med31, Medag, Mef2a, Mef2c, Megf10, Megf9, Mep1a, Mest, Hgf,
Mettl15, Mex3a, Mfap4, Mfhas1, Mgat3, Mid2, Mier1, Mier3, Miga1, Mipol1, Mllt1, Mllt3, Mmgt1, Mmp16, Mmp8, Mmrn1, Mob1b, Mgat2, Mon2, Morc3, Mospd1, Mospd2, Mpig6b, Mpst, Mpzl2,
Mrpl35, Mtarc1, Mtm1, Mtmr6, Mtss1, Mtx3, Muc15, Mxd1, Mxra7, Mycl, Myl1, Mylip, Mylk, Myo15a, Myo1f, Myoz2, Myrf, Myrip, Mysm1, Myt1, Myt1l, N4bp2, Naa15, Naaladl2, Nabp1,
Nampt, Nars1, Nav1, Nbr1, Ncald, Ncapg, Nceh1, Ncoa4, Ncor2, Ncs1, Ndc1, Nde1, Ndp, Ndst1, Ndufa2, Ndufb5, Necap1, Nedd4l, Neto1, Neurod1, Nfasc, Nfat5, Nfib, Nfix, Nkiras1,
Nkx3-1, Nlgn1, Nlrc5, Nmt1, Arc, Nol8, Nova1, Npas3, Cnp, Npr1, Npr3, Nptn, Nqo1, Nr5a2, Nras, Nrcam, Nrgn, Nrip1, Nrxn1, Nrxn3, Nsd2, Nt5c3, Nt5dc1, Nt5e, Nubpl,
Nudt3, Nudt4, Nufip1, Nufip2, Oas3, Olfm3, Olfml1, Opcml, Oprm1, Orc5, Osbpl10, Osbpl1a, Osbpl3, Osbpl8, Otud4, Otud7b, Otulin, P2rx4, P2ry2, P4ha1, Pabir1, Pacs1, Padi2, Pank1, Pag1, Pappa,
Pard6g, Parva, Pate1, Pax6, Paxbp1, PBOV1, Pbx1, Pbx3, Pcdh11x, PCDH11Y, Pcdh7, Pcdh9, Pcdhb3, Pcdhb8, Pcp4l1, Pctp, Pdcl, Pde10a, Pde4d, Pde7b, Pdk3, Pdlim5, Pea15a, Peg3, Peli2,
Pfdn1, Pfdn4, Pgap1, Pgbd5, Pgrmc1, Phactr2, Phc3, Phf14, Phf20l1, Phykpl, Pias3, Pid1, Piezo2, Pigv, Pik3r6, Pitpnc1, Pkia, Pklr, Pkn2, Pla2g4d, Plagl1, Plcb1, Plcb2, Plek2, Plekha1,
Plekhh1, Plrg1, Plxna2, Plxna4, Plxnc1, Plxnd1, Pmp2, Pmpcb, Pofut4, Pogk, Pogz, Pold3, Polr1h, Polr2j, Pom121l12, Pomgnt1, Pop4, Pou2f2, Ppp1r16b, Ppp1r3d, Ppp1r9a, Ppp3r1, Ppp3r2, Ppp6c, Prdm1,
Prdm10, Prkacb, Prkcb, Prkce, Prok2, Prom1, Proser2, Prr15l, Prr5, Prrg1, Prrg4, Prrx1, Prtg, Psd3, Psmb2, Ptar1, Ptbp3, Ptcd3, Ptdss1, Ptger3, Ptgfr, Ptgr3, Ptk7, Ptpn14, Ptprf,
Ptprr, Pum3, Pxylp1, Rab11a, Rab11fip2, Rab37, Rab3gap2, Rab3ip, Rab6a, Rab7, Rad18, Rai14, Ralgapa1, Ralgapb, Ralgps1, Ralyl, Ranbp9, Rap1gap2, Rap2b, Rarb, Rasa2, Rasgrp3, Rb1, Rbak, Rbbp9,
Rbl1, Rbm12, Rbm12b1, Rbm27, Rbm33, Rbmx, Rbsn, Dsc1, Rcn3, Rcor3, Rd3, Rer1, Rfwd3, Rgmb, Rgs5, Rgs9bp, Rhpn2, Ric1, Rilpl1, Rims3, Riok2, Riox2, Rmnd5a, Rnase11, Rnase4,
Rnasel, Rnf11, Rnf144b, Rnf146, Rnf169, Rnf213, Rnf214, Rnf26, Rnf38, Rnf39, Rnf41, Rnf43, Rnf8, Ro60, Rora, Rorb, Rp1l1, Rprd1a, Rprd2, RPS10-NUDT3, Rps6ka6, Rptn, Rpusd2, RSPH3, Rttn,
Rufy2, S100pbp, Samd12, Samd5, Samsn1, Sanbr, Sap30l, Sapcd1, Satb1, Saxo2, Sbf1, Sbk1, Sc5d, Scai, Scd1, Scg5, Scimp, Scn3a, Scn3b, Scn7a, Scnn1a, Scyl3, Sdf2, Sdr9c7, Sec14l2,
Sec23a, Sec24a, Sel1l, Selenot, Sema3d, Senp6, Senp7, Sephs1, Septin7, Septin8, Serpinb9, Sestd1, Setbp1, Setd1b, Sez6, Aig1, Sfmbt2, Sfrp1, Sgcb, Sgf29, Sh2d1a, Sh2d1b1, Sh3bgrl2, Sh3tc2, Shc3,
Shc4, Shisa9, Siral2, Six4, Slc12a8, Slc13a5, Slc17a2, Slc17a8, Slc18a2, Slc1a2, Slc1a3, Slc20a2, Slc22a2, Slc22a8, Slc24a2, Slc24a4, Slc25a18, Slc25a20, Slc25a24, Slc25a26, Slc25a36, Slc25a44, Slc26a2, Slc26a4, Slc26a7,
Slc2a10, Slc2a13, SLC2A4RG, Slc30a10, Slc30a7, Slc30a8, Slc35a4, Slc35d3, Slc38a1, Slc38a4, Slc49a4, Slc5a6, Slc71a2, Slc7a11, Slc7a14, Slc7a2, Slc7a6, SLFN12, Slfn5, Slitrk3, Slitrk4, Smad2, Smarca1, Smc1a, Smg5,
SMIM21, Smim7, Smyd1, Snap25, Snrpg, Snx13, Snx19, Snx4, Socs3, Socs4, Socs6, Sorbs1, Sorl1, Sort1, Sox11, Sp4, Sp8, Spag11a, Spag11b, Spag6, Spart, Spata18, Spats2l, Spcs3, Specc1l,
Spen, Spire1, Spopl, Spred1, Spry3, Sptb, Sptlc2, Sptlc3, Srf, Srp72, Ssh2, Ssr1, St6gal2, St7l, St8sia1, St8sia3, St8sia4, Stam, Stat3, Stat5b, Steap3, Stk17b, Stk26, Stk35, Stmn3,
Strbp, Strn, Strn3, Stx17, Stxbp4, Stxbp5, Sub1, Sulf1, Sumo1, Sun1, Susd2, Susd6, Suv39h2, Swap70, Syncrip, Synj2bp, Syt5, Syt6, Syt9, Tacc1, Tacr1, Tafa2, Tafa5, Tango2, Taok1,
Tapt1, Tbc1d30, Tbc1d8b, Tbcel, Tbl2, Tcerg1, Tead1, Tecr, Tenm1, Tenm2, Tent5a, Tet3, Tfdp2, Tfec, Tgfbr3, Tgif2lx1, Thap2, Thrb, Tie1, Tigd2, Tle4, Tlk1, Tm6sf1, Tmcc1, Tmcc3,
Tmed5, TMED7-TICAM2, Tmeff2, Tmem121b, Tmem123, Tmem125, Tmem132b, Tmem164, Tmem170b, Tmem179b, Tmem200a, Tmem204, Tmem215, Tmem236, Tmem243, Tmem26, Tmem33, Tmem41b, Tmem50a, Tmem50b, Tmem64, Tmem8b, Tmod3, Tmprss13, Tmtc1,
Tmtc3, Tnfrsf10b, Tnks2, Tomm20l, Tomm70a, TP63, Tpd52l2, Tradd, Traf3, Traf6, Traf7, Trappc8, Trdmt1, Trem1, Treml2, Trim10, Trim36, Trim55, Triqk, Trmt9b, Trpc3, Trps1, Tspan11, Tspan5, Tspan8,
Tspoap1, TTC30A, Ttc33, Ttc39c, Ttc9, Tti2, Ttll12, Ttll4, Tuba1a, Tulp4, Twf1, Txndc5, Txnl4a, Uba6, Ubash3a, Ubash3b, Ube2a, Ube2e1, Ube2g1, Ube2h, Ube2j2, Ube2n, Ubfd1, Ubl3, Ubr7,
Ucn, Ulk2, Unc80, Upb1, Upp2, Uqcc1, Uqcc2, Uqcrb, Urgcp, Usp18, Usp2, Usp3, Usp31, Usp38, Usp42, Usp43, Usp45, Usp46, Usp48, Uvssa, Vamp4, Vapa, Vav2, Vax1, Vbp1,
Vcl, Vcp, Vcpip1, Vps13d, Vps33b, Vps37b, Vps50, Vsig1, Vsig10, Vsig10l, Vtcn1, Wasf1, WASHC2A, WASHC2C, Washc4, Wdr33, Wdr43, Wdr47, Wdr75, Wnk1, Wnt16, Wnt2, Wwtr1, Xcl1, Xk,
Xpo4, Xpr1, Yars2, Yod1, Zbtb10, Zbtb11, Zbtb24, Zbtb33, Zbtb41, Zc3h12c, Zdhhc2, Zdhhc23, Zdhhc3, Zeb2, Zfp12, Zfp182, Zfp185, Zfp202, Zfp24, Zfp260, Zfp280d, Zfp322a, Zfp326, Zfp329, Zfp365,
Zfp507, Zfp518b, Zfp568, Zfp618, Zfp652, Zfp664, Zfp750, Zfp879, Zfp91, Zim3, Zkscan8, Zmym4, ZNF135, ZNF184, ZNF275, ZNF384, ZNF397, ZNF449, ZNF471, ZNF530, ZNF585B, ZNF780B, Znfx1, Zpld1, Sp2,
Zscan2, Zswim2, Zxda, Zxdb, Zxdc
